insulin receptor recycling
Rattus norvegicus, Gene Ontology annotations

The process that results in the return of an insulin receptor to an active state at the plasma membrane. An active state is when the receptor is ready to receive an insulin signal. Internalized insulin receptors can be recycled to the plasma membrane or sorted to lysosomes for protein degradation.

Identifier: GO:0038020
Parent terms: is a receptor recycling; part of positive regulation of insulin receptor signaling pathway
Aspect: biological process
Evidence codes: IEA electronic annotation; ISO sequence orthology

Genes annotated directly (5):
- Ide (insulin degrading enzyme): involved in, ISO
- Sorl1 (sortilin related receptor 1): involved in, IEA; ISO
- Ptpn1 (protein tyrosine phosphatase, non-receptor type 1): involved in, IEA; ISO
- Ctsd (cathepsin D): involved in, ISO
- Ptpn2 (protein tyrosine phosphatase, non-receptor type 2): involved in, ISO
